ACAA1 (Homo sapiens): relations recorded in curated interaction databases

ACAA1 interacts with ABI1 (BioGRID) [PMID 33961781]; ACAA2 (BioGRID) [PMID 31536960]; ACACB (BioGRID) [PMID 33961781]; ACAT1 (BioGRID) [PMID 31536960]; ACOX1 (BioGRID) [PMID 33961781]; AGPS (BioGRID) [PMID 34079125]; AGR2 (BioGRID) [PMID 30575818]; AHCY (IntAct) [PMID 28877994]; AK3 (BioGRID) [PMID 31536960]; ARHGEF39 (BioGRID) [PMID 33961781]; BMI1 (BioGRID) [PMID 34316702]; BMP2K (IntAct) [PMID 35452674]; C6orf226 (IntAct/BioGRID) [PMID 26186194, 28514442, 33961781]; CAMK2G (BioGRID) [PMID 35831314]; CAT (IntAct/BioGRID) [PMID 26344197, 29568061]; CDK12 (BioGRID) [PMID 26344197]; CFL1 (BioGRID) [PMID 31536960]; COQ9 (BioGRID) [PMID 27499296]; CRYL1 (BioGRID) [PMID 27684187]; CTTN (IntAct) [PMID 28877994]; EIF1AX (BioGRID) [PMID 26186194]; ENO1 (BioGRID) [PMID 31536960]; ESR1 (BioGRID) [PMID 23403292]; FEM1A (IntAct/BioGRID) [PMID 32296183]; GOT1 (BioGRID) [PMID 33961781].
ACAA1 interacts with GTF2E2 (IntAct/BioGRID) [PMID 28514442, 33961781]; HAT1 (BioGRID) [PMID 9427644]; HBA1 (BioGRID) [PMID 33961781]; HBA2 (BioGRID) [PMID 33961781]; HBB (BioGRID) [PMID 33961781]; HSD17B4 (BioGRID) [PMID 22939629]; HTRA2 (IntAct/BioGRID) [PMID 31617661]; IMMP1L (IntAct/BioGRID) [PMID 31617661]; IMMP2L (IntAct/BioGRID) [PMID 31617661]; JUN (IntAct) [PMID 25609649]; KHDRBS2 (IntAct/BioGRID) [PMID 28514442, 33961781]; MDH2 (BioGRID) [PMID 31536960]; MRPL42 (IntAct/BioGRID) [PMID 28514442, 33961781]; MRPL53 (BioGRID) [PMID 22939629]; MTHFD2 (IntAct/BioGRID) [PMID 26186194, 28514442]; NAPA (IntAct) [PMID 28877994]; NAPG (IntAct) [PMID 28877994]; NDUFA2 (BioGRID) [PMID 22939629]; NDUFA7 (BioGRID) [PMID 22939629]; PDHA1 (IntAct/BioGRID) [PMID 29128334]; PEX5 (BioGRID) [PMID 26186194, 33961781]; PEX7 (IntAct/BioGRID) [PMID 26186194, 28514442, 33961781]; PHGDH (IntAct) [PMID 28877994]; PLEKHA4 (BioGRID) [PMID 31091453]; PLEKHA7 (IntAct) [PMID 28877994].
ACAA1 interacts with PPIB (BioGRID) [PMID 22939629]; PPP1R7 (BioGRID) [PMID 33961781]; PRDX1 (BioGRID) [PMID 31536960]; PRDX5 (BioGRID) [PMID 31536960]; RPL35A (BioGRID) [PMID 33961781]; RPN1 (IntAct) [PMID 28877994]; RPRD1B (IntAct) [PMID 28877994]; RPS19 (BioGRID) [PMID 22939629]; RPSA (IntAct) [PMID 28877994]; RRBP1 (IntAct) [PMID 28877994]; RSPRY1 (IntAct) [PMID 28877994]; SAFB (IntAct) [PMID 28877994]; SARNP (BioGRID) [PMID 22939629]; SBDS (BioGRID) [PMID 22939629]; SCP2 (BioGRID) [PMID 22939629]; SDC4 (IntAct) [PMID 28877994]; SEC13 (IntAct) [PMID 28877994]; SEC23A (IntAct) [PMID 28877994]; SEC23B (IntAct) [PMID 28877994]; SEC24C (IntAct) [PMID 28877994]; SEH1L (IntAct) [PMID 28877994]; SEMA7A (IntAct) [PMID 28877994]; SEPHS1 (IntAct) [PMID 28877994]; SEPTIN2 (IntAct) [PMID 28877994]; SEPTIN7 (IntAct) [PMID 28877994].
ACAA1 interacts with SERPINH1 (IntAct) [PMID 28877994]; SET (IntAct) [PMID 28877994]; SETD1A (IntAct) [PMID 28877994]; SF1 (IntAct) [PMID 28877994]; SF3B4 (BioGRID) [PMID 22939629]; SFPQ (IntAct) [PMID 28877994]; SGF29 (IntAct) [PMID 28877994]; SGTA (IntAct) [PMID 28877994]; SH3GL1 (IntAct) [PMID 28877994]; SH3KBP1 (IntAct) [PMID 28877994]; SHKBP1 (IntAct) [PMID 28877994]; SIPA1L3 (IntAct) [PMID 28877994]; SLBP (IntAct) [PMID 28877994]; SMN1 (IntAct) [PMID 28877994]; SMN2 (IntAct) [PMID 28877994]; SMTN (IntAct) [PMID 28877994]; SNRNP70 (IntAct) [PMID 28877994]; SNW1 (IntAct) [PMID 28877994]; SNX9 (IntAct) [PMID 28877994]; SORBS1 (IntAct) [PMID 28877994]; SORBS2 (IntAct) [PMID 28877994]; SORT1 (BioGRID) [PMID 33961781]; SPINT1 (IntAct) [PMID 28877994]; SPTAN1 (IntAct) [PMID 28877994]; SPTBN1 (IntAct) [PMID 28877994].
ACAA1 interacts with SPX (BioGRID) [PMID 33961781]; SQSTM1 (IntAct) [PMID 28877994]; SRC (IntAct) [PMID 28877994]; SRPRB (BioGRID) [PMID 22939629]; SRRM2 (IntAct) [PMID 28877994]; SRRT (IntAct) [PMID 28877994]; SSR1 (IntAct) [PMID 28877994]; STOML2 (IntAct) [PMID 28877994]; STON2 (IntAct) [PMID 28877994]; SUGP1 (BioGRID) [PMID 22939629]; TENT5C (BioGRID) [PMID 32963011]; TFCP2 (IntAct/BioGRID) [PMID 32296183]; TFPT (BioGRID) [PMID 33961781]; TIMM10 (BioGRID) [PMID 33961781]; TRAPPC5 (BioGRID) [PMID 22939629]; TRAPPC9 (IntAct/BioGRID) [PMID 26186194, 28514442, 33961781]; TRIM67 (BioGRID) [PMID 36215168]; TRMT6 (BioGRID) [PMID 33961781]; TXNDC11 (BioGRID) [PMID 21988832]; UGT2B7 (IntAct) [PMID 24366439]; VCP (BioGRID) [PMID 29540532]; VDAC3 (BioGRID) [PMID 22939629]; WASHC3 (BioGRID) [PMID 33961781]; ZDHHC5 (BioGRID) [PMID 22939629]; ZRANB1 (BioGRID) [PMID 35944360].